Organism: Gallus gallus
Source: miRDB v6.0
Method: targets predicted by MirTarget, scored from 50 to 100; a score above 80 is most likely real

Predicted targets, score 80 to 90 (10):
TTC39A NCOR1 DDI2 STK11IP VSX2 PPM1M SPATA22 MEX3D UTS2RL1 MAP1S

Predicted targets, score 90 to 100 (2):
- C5AR1 (complement C5a receptor 1)
- NR4A1 (nuclear receptor subfamily 4 group A member 1)

Transcript models since retired from RefSeq, score 80 or more (8):
XM_015273951, XM_015297292, XM_015273946, XM_015273947, XM_015273948, NM_001030913, XM_015273944, XM_015273950

microRNA: gga-miR-12257-3p
